Regulator (lncRNA or gene): PEG10 (paternally expressed 10)
Species: Homo sapiens
Database: LncTarD

Positively regulated targets (9):
- CCND1 (cyclin D1): Urinary bladder cancer, cell viability(+); PMID 30941768
- CDK4 (cyclin dependent kinase 4): Urinary bladder cancer, cell viability(+); Malignant melanoma, cell growth(+);cell migration(+);cell invasion(+); PMID 30941768, 31318088
- CDK6 (cyclin dependent kinase 6): Urinary bladder cancer, cell viability(+); PMID 30941768
- Cyclin D1: Malignant melanoma, cell growth(+);cell migration(+);cell invasion(+); PMID 31318088
- LRP6 (LDL receptor related protein 6): Urinary bladder cancer, ceRNA(miR-134), cell survival(+);cell proliferation(+);cell migration(+);WNT/beta-catenin signaling pathway(+);JAK/STAT signaling pathway(+); PMID 30953817
- MIR29B1 (microRNA 29b-1): Urinary bladder cancer, cell proliferation(+);cell migration(+);cell invasion(+);apoptosis process;WNT/beta-catenin signaling pathway(+);JNK signaling pathway(+); PMID 30941768
- MMP2 (matrix metallopeptidase 2): Urinary bladder cancer, cell migration(+);cell invasion(+); PMID 30941768
- MMP9 (matrix metallopeptidase 9): Urinary bladder cancer, cell migration(+);cell invasion(+); PMID 30941768
- VIM (vimentin): Urinary bladder cancer, cell migration(+);cell invasion(+); PMID 30941768

Negatively regulated targets (4):
- MIR506 (microRNA 506): Malignant glioma, sponge, cell proliferation(+);cell migration(+);cell invasion(+);apoptosis process(-);cell viability(+);RAF/MEK/ERK signaling pathway(+);JAK/STAT signaling pathway(+); PMID 31241046
- MIR134 (microRNA 134): Urinary bladder cancer, sponge, cell survival(+);cell proliferation(+);cell migration(+);WNT/beta-catenin signaling pathway(+);JAK/STAT signaling pathway(+); PMID 30953817
- MIR3200 (microRNA 3200): Gastric cancer, cell growth(+);cell migration(+);cell invasion(+); PMID 29940767
- MIR33A (microRNA 33a): Malignant melanoma, sponge, cell growth(+);cell migration(+);cell invasion(+);PI3K/AKT signaling pathway(+);mTOR signaling pathway(+); PMID 31318088
